GO term: catecholamine catabolic process
Species: Sus scrofa
Database: Gene Ontology annotations
Description: The chemical reactions and pathways resulting in the breakdown of any of a group of physiologically important biogenic amines that possess a catechol (3,4-dihydroxyphenyl) nucleus and are derivatives of 3,4-dihydroxyphenylethylamine.
Identifier: GO:0042424
Synonyms: catecholamine breakdown; catecholamine catabolism; catecholamine degradation
Parent terms: is a catecholamine metabolic process; is a catechol-containing compound catabolic process; is a biogenic amine catabolic process
Child terms with annotated genes: dopamine catabolic process (1)
Aspect: biological process
Evidence codes: IBA biological aspect of ancestor; IEA electronic annotation; ISS sequence or structural similarity

Genes annotated directly (2):
- COMT (catechol-O-methyltransferase): involved in, IBA; IEA; ISS
- TOMT (transmembrane O-methyltransferase): involved in, IBA

Further genes annotated to more specific terms (1):
- DBH (dopamine beta-hydroxylase)
